Factor: AFF4 (ALF transcription elongation factor 4)
Organism: Homo sapiens
Source: GTRD 20.06 (part 6 of 6)
Method: at least one ChIP-seq meta-cluster of the factor in the promoter, -1000 to +100 bp from the transcription start site

Bound genes, continued:
ENSG00000248528, NEDD8, MCC, ZNFX1, CDC20-DT, FYRD1, SKIC8, TIGD2, BOP1, CNTN2, YIPF6, KLHL18, CSNK2B, SH3BP4, PDP1, NRARP, BNC2, COX5B, AL137060.3, LRP10, HTT-AS, ARFGEF1, CYTH2, LINC00680, SELENOK,
PFKL, TUFM, INAVA, MAP4K3, AGTR1, ESD, AC018680.1, MACROD1, LEFTY1, CUL4A, PUM2, ENSG00000257433, MIR4515, AC018730.1, LCA5L, UBE2B, FHL3, HLA-A, ATIC, GALNT7-DT, TUBB2A, AL136985.1, DAPK1, MAPK15, DZIP3,
UNC13B, ATP5PD, DRAXIN, CISD1, SPRED2, AP3B1, SLC35D1, COL5A1, HIC1, MYADM, KANK4, GLCE, LOC102723971, ANAPC15, ATP23, ESYT3, UQCRC1, ENSG00000267408, MIR1258, ENSG00000270441, ENSG00000177738, MOB3B, KAT7, H1-5, RPS6,
TBC1D32, AC007834.1, GATC, SHC4, LOC100419318, ENSG00000229273, LRRC2, LOC105372146, NOVA2, ORC1, ZFYVE16, CDKL3, PYCR3, CLK4, MRPL15, SPRING1, CTBP1, RPF1, MAP1S, SHCBP1, LOC100996660, CCNB3, AL583722.2, DNMT3B, TMEM176B,
C2orf76, POT1, RDH10-AS1, TRIM41, ENSG00000264545, STAB1, SH3BP2, RPS10, TRAPPC8, ENSG00000225446, ABR, C16orf95-DT, SNRPC, ZNF467, AC011498.2, RNU5F-4P, PMS2P3, GTF3C6, AC093424.1, ENSG00000261242, OGA, RILPL2, NUDT5, COL1A1, MPDU1,
ZBED8, LINC02504, BANF1, MTHFS, VTA1, HENMT1, CELSR3, USE1, ADAM15, TARS1, DPYSL2, NPEPPSP1, PHKB, RGS19, AQP11, TAOK3, NHLH2, TMEM115, NOX5, GBA1LP, MTND1P15, PYGL, MYBL2, C19orf81, NIPSNAP3B,
RPL37A, DMPK, AC010198.1, POLR2F, ENSG00000225407, MIR101-2, BMPR2, EEIG1, CCDC80, SPIN4, GCOM1, LRRC8A, NR5A1, ST13, ENSG00000227543, SLC6A11, CDYL, DENND2A, SMAD7, PCSK7, NKILA, LINC01234, DNPH1, AL354813.1, PLXNA4,
PCNX1, AP001505.1, LINC00355, ILKAP, TET2, AC023051.1, TMEM161B, COPS5, LUCAT1, MUL1, AL161938.1, TBCA, ACADS, ELAC2, PSMD9, ABRAXAS1, RBM4B, GLIS2, PDLIM1, LINC01547, TTBK2, ALAD, PTH2, SERTAD3, B3GALT6,
ICE2, HCCS, STT3B, AL137802.2, MIR5088, PIGN, TTC13, FAM111B, ADAT3, ENSG00000225742, ZSCAN12, POU2F2, ENSG00000250979, FAM86GP, MSANTD2, TMEM50B, ARFIP1, VDAC1, ZCCHC8, FAM151B, PRSS56, SNRPA1, LOC105372988, SNORA65, TBL1X,
MCPH1, CEP192, DNM1, EDRF1, PEX11G, RNFT1, CFLAR, PHLDB1, PDCD11, ARHGAP40, AL365295.1, ENSG00000269737, GALR2, SLC38A4, NRROS, RAPGEF3, AC005614.1, MXI1, CHFR, ZNF273, GOLGA3, ATF6-DT, ENSG00000205360, PLK5, ENSG00000279140,
LACC1, AC026785.3, GASK1A, TNKS2, ENSG00000263809, SPTSSB, MTERF1, ENSG00000228161, EPHA4, IDUA, HYAL3, AUP1, ENSG00000251131, SCGB3A1, ENSG00000253445, AC093484.4, LRP2BP, SLC38A2-AS1, AKR1D1, ENSG00000225046, DNAJC9-AS1, LTBP4, DDX39B, RPSAP65, AL121944.1,
XPO1, CEACAM7, FAIM, ENSG00000255254, ENSG00000257341, ACCS, MAP4K1-AS1, MIA2-AS1, AQR, AC020978.4, STMN3, ENSG00000283430, COPS8, ANKS6, KIAA1958, UBA5, HSP90B1, SLC16A13, PEX7, AL672277.1, LINC01116, MIR100HG, AC017083.1, ZNF56P, LINC01343,
ARL2BP, RTL1, SLC12A8, TRIM36, MT-ND5, ENSG00000279576, PDCD6, RNF181, HEG1, PITX1-AS1, PKD2, ALDH3A2, APBA3, SOCS2, RPL37, CCZ1, SAMM50, SNHG15, PCM1, HCP5, SNX12, RAP2C-AS1, TARBP2, LOC105369167, ABCD4,
DRAM1, TXNDC11, WFDC21P, ZFP36L1, ODR4, NDUFV1, NFKB2, FBRS, IFT122, GNPDA1, BBS12, SLC25A32, NUCB2, CLYBL, BTG3, ENSG00000257126, ATXN1, BLTP2, ACLY, SLC22A15, WDR46, LOC124904695, UCP2, ANKH, RN7SKP209,
ENSG00000215447, ANXA4, ZFAND2A, NRBP1, RTBDN, APCDD1L-DT, DDX49, PALS2, KDM4B, MRPS17, SRPRA, TSR1, BAZ2B, MIR3143, SNORA24B, RTL6, AKAP7, MRPS28, ENSG00000237668, ELAPOR1, ENSG00000213028, CDC27, ENSG00000239944, CHST15, PPP2R3C,
TPRN, ZMYM3, ENSG00000231991, CYBC1, SUCLG2-DT, RHBDD3, MIR10B, ZNF264, ENSG00000254140, PBRM1, ENSG00000267760, TTPAL, ASPM, PRDM11, CENPQ, AC068831.6, GPR199P, MRPL58, UNKL-AS1, AC008608.2, ENSG00000278773, ENSG00000274430, CATSPER2P1, ENSG00000281126, DPY19L3-DT,
AC131212.1, GRB2, LTAP1, AC010974.1, AP001453.1, AGFG1, ENSG00000273345, ENSG00000260924, ARF6, LINC02471, ALKBH3, ATXN2, KLHL14, ZNF564, YARS2, DGKD, COMMD6, ENSG00000257052, RNU6-7, ENSG00000250654, MIR4449, ROM1, ANKEF1, ADGRL2, NCAPG2,
ENSG00000250432, LIG3, KIAA1191, ENSG00000227540, PTP4A2, ILK, MIR486-2, S1PR4, EEF1E1, BEND6, RNPC3, ENSG00000275630, IQANK1, RNF32, PABPC4L, POMK, KRABD2, FDXR, SYNE3-AS1, PPP1R12A, TCF7L1, ENSG00000234062, HIST2H2AA3, PSMC5, STK17B,
CDCA8, PDCD5, RRN3, MIR616, CNBD2, PRCP, PDE4A, ENSG00000251151, PARP8, MIR132, COXFA4, ANAPC4, AMIGO1, LATS2, AC091212.1, DRAP1, EPHA6, EN2-DT, ENSG00000258653, WDR87, MHENCR, FOXA1, TPST1, CELF6, TUBB4A,
HMGB3, AC242426.2, AMOTL2, ENSG00000259788, XIAP, TMEM11, RNVU1-34, JOSD1, LGALS8-AS1, ANKRD20A8P, PRKACB, STIM2-AS1, RNF186, IPO7, AL008635.1, NUP205, SNHG32, ENSG00000196295, ASB2, GATAD2A, TIMMDC1, ENSG00000221990, OR2W1-AS1, COPS2, FAM8A1,
TRAF7, ZCRB1, TMPRSS9, RGL1, CYTH4, ANKRD63, MIR3178, H2AC16, SNAI3-AS1, ENSG00000206549, CPLX1, CHGA, SDHAF1, IRF3, CEBPG, TCF12, LMBR1, AMDHD2, MEIS3, YJU2B, KLRG1, ZNF181, ALS2CL, UQCR10, ENSG00000276528,
MARCHF6-DT, ENSG00000226987, GBX2-AS1, IFT27, TMEM127, ENSG00000223509, ENSG00000237436, ENSG00000265136, PSMG1, DBNDD2, ADAP1, ALDH1A3-AS1, LOC105372725, CFAP69, ZNF709, ENSG00000259826, AL161668.1, TANC1, ENSG00000267852, TUSC3, HIP1R, LOC105371899, NFKBIB, ENSG00000279362, ARHGAP5,
IMPA2, LIME1, RHBDL3, NAA60, ENSG00000260526, AZIN1, RPTOR, RNU6-1177P, RANBP2, ZFP3-DT, CNNM4, UBE2G2, AC091043.1, DNAJA4-DT, RPL34P5, NANP, RNF19B, EIF4E3, CLK2, ADAT2, HSBP1, GUK1, TES, DAG1, ATP6V1C1,
CPTP, KIAA1586, FNDC3A, PMAIP1, TMED9, SNORD101, ZHX2, AP3M2, ENSG00000227589, TIMM9, AC104564.4, COA5, SYNGR3, PBX3, ERICH6, PROS1, NUDT2, MIR4521, ASNSD1, AC147067.2, FAM162A, ZDHHC14, RAB11FIP5, ENSG00000258529, FMC1,
RRP36, AC127024.5, ENSG00000278217, TCP11L2, TMEM135, ENO1-AS1, FOXJ2, IPO13, SMC4, Z94721.1, GTSE1, RBX1, ALG2, WDHD1, DMTF1, HP1BP3, KIF7, GNRH2, CRIM1, KATNAL1, CHTOP, NR5A2, ENSG00000274884, ACOT9, AIG1,
MSN, ISG15, RGS2, FRMD6-AS1, JUP, FAM66B, EFCAB13, JARID2, CHST10, STARD3NL, ENSG00000137843, BMAL1, DDX55, ENSG00000224505, NCOA3, ENSG00000216775, UBE2Q1, BBIP1, UBE2Q2P1, PTK6, MFN2, ENSG00000232057, NEURL1, CSNK1A1, GPR146,
PRKD3, ZGPAT, NEBL, PHYKPL, LINC01852, ZNF740, S1PR3, SS18L2, ENSG00000234688, VAPA, HRC, ZNF605, STXBP6, FN3KRP, EIF5B, DUT-AS1, FAM86DP, MAP4K2, REEP5, PTK7, HS1BP3, FUCA2, STEAP3, RAB40C, AC083880.1,
NCBP2AS2, VCP, FBXO34-AS1, GNG7, ZNF446, MPST, ZNF586, ELN, VPS9D1, LOC100130612, ENSG00000283208, OIP5-AS1, TGFA, RNU6-9, KCNQ1, C8orf58, KPNB1, CENPN, B3GALT9, LONP2, TMEM80, ZNF337, ENSG00000255958, CGRRF1, TRUB1,
ENSG00000259621, NACA, YPEL5, ZC3H14, SNORA71A, PHLDA2, MYBBP1A, ADAMTS20, AC074212.1, TMBIM6, CHN2, VPS26C, LPGAT1, KARS1, ADAD1, EPCAM, YIPF7, LRIG3, ENSG00000221031, CWC22, FUZ, GNAT2, DYRK1A, CDC42BPB, ENSG00000234336,
DAPK3, GPANK1, DDIT4, AC005324.5, ENSG00000266904, WNT3A, CD59, LOC613206, DCTPP1, TUBD1, LINC01970, WTAP, DHX37, CCDC174, DHRS2, GPNMB, C2CD2L, FGFRL1, ZFP28-DT, TNC, ENSG00000259115, GPR62, CCNYL2, PELI1, SEMA6D,
ZNF805, GHET1, DPH1, MICALL1, DNAJC21, LENG8, TCF7, BPGM, CDC42SE2, FBXO43, NCKAP1, ZNF202, TFB2M, KIDINS220, KIF18B, WDR35, PMEPA1, DENR, ENSG00000280916, LACTB2, HARS2, GAD1, ZNF101, FGFR3, ALG5,
WRAP73, PAQR5-DT, ENSG00000257252, CYP2D6, OPA1, TMEM258, PSMD10, FOXP2, RPL14, UPK1A, LYRM1, HDHD3, NCBP2, DCP2, GLIS1, AKAP12, AL355472.2, PTCD2, ZNF217, ENSG00000180221, NFE2, CHKA, STOX1, MXRA7, ZNF263,
ZNF594-DT, CIPC, MRRF, PARP16, ENSG00000262304, FOCAD-AS1, FERMT1, CAND1, TRAIP, AL645608.5, GARRE1, NOPCHAP1, SNRPB2, FKBP1A, DAPK2, OSGEPL1, AGAP2, BLTP3A, PRMT2IP, YBEY, UCHL1-DT, APOOL, DHH-AS1, YEATS2, ZDHHC5,
DNAI7, ENSG00000259322, TMEM263-DT, AC087388.1, GRB7, ENSG00000279886, BET1, PYM1, DRC9, LOC101929657, POP4, PDGFB, ZFP2, ZNF607, BMP3, NUTM2B-AS1, FXN, ENSG00000264655, ENSG00000235501, ZNF155, ENSG00000267002, DDX41, GRN, SLC16A14, TSPYL2,
SARAF, PKD1-AS1, ENSG00000267191, KIFAP3, RETREG3, CALR, ZSCAN9, ZNF609, SAP30L, EML5, MRPS23, RNU6-1, EEF1A1P23, ENSG00000236677, RBMX2, RPL10P2, GLI2, HCCS-DT, PODXL, RNF144A, GPAA1, RTN1, MTA2, AMZ2, EXTL2,
ATP6V1D, PPARG, STRN3, CNTD1, ABL2, AP1AR, ATOH1, TGM3, GPN1, DLGAP3, EP300, CDS1, FGD1, AAGAB, CBR3-AS1, RWDD1, ZFAND2B, ENSG00000231584, TMA7, SRI, RNU2-4P, TM9SF3, MARK2, ASS1, FADS2,
RASIP1, WSB2, ZNF638, PDE2A-AS1, LOC100289230, AF129075.2, HINFP, SHISAL2B, NUDT7, FBXO28, PDLIM3, ENSG00000277599, ACTN4, ENSG00000224361, INVS, AC016831.1, ARMC1, H2AC12, ENSG00000262583, MIR5708, MBP, COL4A2, MIR7-3HG, AARSD1, KIF14,
CNTNAP5, ICE1, CDX2, MCRIP2, RRAD, YAP1-DT, MORN4, CEP97, HRK, AC008622.2, PPP2R2B, ARFIP2, C1orf146, EIF1AX, NLN, ACAD11, ENSG00000272192, GOLGA8A, FMR1, PCCB, SEC14L5, YIPF3, VSTM2A, CDK16, SLC35E4,
ATP8B2, LARGE1, RPUSD3, HOXB-AS1, MIR1915, WDR18, SNORD23, BOLA3, TSTD3, ENSG00000267282, MAP4K4, PTGER1, SLC35G1, CHTF8, L3MBTL4, PRPF18, PIGT, PSPH, TMCO4, CDR2-DT, ATP5MF, LFNG, CDKN1B, KCNQ3, COQ5,
GON4L, ENSG00000280403, ENSG00000260641, ENY2, SPIN3, MYH14, SNORA50A, SPAG7, FLT4, HSP90AB1, CCDC91, UBA6-DT, ZNF232-AS1, H3-3A, CALB2, ENSG00000263307, TRIM59, ANKRD36C, DNAAF11, AC090360.1, CYP46A1, MIR4458HG, ENSG00000257921, ASPDH, MAP6D1,
ZNF496, RNA5SP502, DNAJC19, PDLIM7, AL157813.1, HLA-F-AS1, ALDH9A1, LOC101929538, GAPVD1, SMAD5, PPP1R3D, WTIP, SNORA73B, SLC2A8, ZKSCAN5, MELTF-AS1, SLC4A7, SLFN13, RNF115, XRCC1, PRIMA1, SELENOO, MET, RAD52, FBXL2,
GABBR1, CFDP1, DECR1, ENSG00000267750, POLG2, HIVEP1, SLC35F6, LPCAT4, GAREM1, AL355001.2, CDK13, ZNF248, OVOL2, ALDH7A1, PTPRN2, TFG, ZNF629, MCU, LLPH, LINC00606, CFL1, PARK7, COPG2, ACAA2, ZMAT1,
MMACHC, ALDH3B1, CD2BP2, MAP3K4, ENSG00000255239, AL021878.2, ZNF512, PACSIN3, WRNIP1, INO80E, ENSG00000214812, ENSG00000230310, GPATCH3, PRRC2A, KBTBD6-DT, SNX29, RPL27A, ENSG00000215478, RNF5, EMC4, C21orf58, IHH, MRPL45, MATN1, ENSG00000277782,
ATP6V1A, NICOL1, GUCY1B1, MEMO1, MAZ, AC011468.5, SEPTIN10, BABAM1, YRDC, ZP3, OPRD1, RUNDC3A, MITD1, IP6K2, ELOVL2-AS1, LRRC74B, TMEM267, MATCAP2, DNMBP, AL109811.4, MARVELD1, NIFK-AS1, RN7SL359P, ETAA1, XYLB,
ENSG00000267874, ZNF775, SPATA33, PKD1P6, BRIP1, BHLHE40-AS1, MAPKAP1, ILRUN-AS1, ENSG00000281311, SLC6A8, EMSY-DT, CHST9, PTCD3, ENSG00000176933, AC125611.3, NDUFB2, BLOC1S3, FOXN2, NDUFB9, ENSG00000251333, BRD7P5, NSD2, RALGAPA1P1, ENSG00000250061, CCNO,
PHF12, HECW1, RTBDN-AS1, FAAH, SEPTIN1, ENSG00000261886, AL022322.1, HTR7, MAFF, BIRC2, SLC24A1, ZFHX4, TUBG2, ANAPC11, TBL1XR1, CYREN, POMGNT2, ACVR1, ADAT1, HOXA4, SNORD55, ENSG00000142539, MAT2B, ZNF266, CANT1,
PLA2G4D, C16orf95, MAGOH, AC107373.2, LIF, HACD2, ALDH6A1, EXOSC1, H2BC16P, CCDC159, ZNF23, LSR, DMRT3, SLC43A1, ENSG00000280607, RPS15P2, SPTBN2, RBBP4, ENSG00000256377, AIRE, ENSG00000228393, DHRS7, KCTD9, PALMD, SLC45A3,
MFAP4, JOSD2, JPT1, ENSG00000272273, LRP3, ARPC5L, ANKRD42-DT, ASL, PROSER3, GOSR1, TLX1, LINC01623, SLC12A5-AS1, CLPTM1, ENSG00000278020, RFC2, ANKRD16, TFPT, ENSG00000254105, PIM2, FAR2, AC087289.2, KGD4, AC024909.1, AC016405.2,
EIF2S1, CDKAL1, LOC105372295, LDHC, TP53INP1, ZNF781, AL592431.2, MBNL1-AS1, EVI5L, SLC25A13, GCK, GREB1L, PER2, TDRD10, CMYA5, NR4A3, PTGES, RCAN2-DT, RNF123, LIPA, IL6-AS1, TXN2, SLC39A14, SCN3B, ETS1,
TOX, RAB27B, THNSL1, NAB1, PPP1R21, CORO2A, RBAK, BTNL12P, QSOX1, CYTH1, KCNC4, ENSG00000256248, SLC30A7, NUP160, ENSG00000277670, SPINDOC, LINC00863, AC092468.1, WBP1LP1, AMMECR1, MAP2K5-DT, NUDCD3, NOD2, AP001267.2, EIF4E,
ZNF691, PRR35, AC074050.3, ZNRD2, AL161421.1, TRIM8, ENSG00000231808, AC021491.1, ENSG00000283224, LOC105370103, ULK1, MGRN1, COX4I2, FBXW5, LNX2, ARL8B, AP000842.1, MPPED1, ENSG00000279879, ZNF398, ME3, AC007563.2, SNX19, MT-CO2, CDK10,
RPL35A, MICU3, SRCAP, PIF1, NENF, ZBED11, GCN1, EXOSC4, ERO1A, PAF1, ENSG00000279840, NKTR, PURB, TGFBR3L, RAP2A, P3H2-AS1, ENSG00000225205, NEU4, LURAP1L-AS1, SMCO4, RPLP0, ENSG00000204860, KDM4C, SKIC3, MYCN,
GTF2H1, MRPL17, TMEM126B, ENSG00000248949, FAM133A, CFAP46, ALKAL2, ZMAT3, AC090115.1, CARF, RN7SKP202, ENSG00000266844, MCM6, TRABD-AS1, DKK1, ENSG00000279491, RIC3-DT, SLC7A11, ENSG00000272523, ENSG00000236382, RNASEK-C17orf49, RNU6-2, ZNF708, LGI3, TTC28,
GPR161, MTDH, FIRRE, P3H4, PLEKHM1, OGG1, PTP4A1, ZNF417, TTL, B4GALT2, AK3, AC087239.1, AEN, XPO7, ACHE, ZNF726, ANKS1A, AC087863.2, ENSG00000226355, DLK2, CFAP410, LINC01671, ENSG00000274949, ENSG00000224616, NKPD1,
KIFBP, ST6GALNAC4, MZT1, TSEN2, DLL1, PIK3AP1, SH3PXD2A, TNIP1, UBE2V1, RNF216P1, MSH5-SAPCD1, CC2D1B, YAF2, CLASP1, CELF2, NR3C2, KCNJ8, MTCO3P12, CYB5D1, CXCR4, PITPNM2, PLSCR2, NRAV, CLCNKA, ENSG00000259984,
CDH12, AMIGO2, BBS2, NEDD4, DISC1, LINC01470, RAC1, CACUL1, TCF24, BAIAP2-DT, ZNF282, ZNF280C, TGFBRAP1, MYO19, AC083900.1, UBN1, GLB1L3, IGFBP2, HMGN5, DCTN5, DACT1, NSMF, RAD51D, SCOC, MRPL13,
FSCN1, ASB8, IL2RB, EIF3F, ENSG00000249996, ENSG00000259031, TMEM178B, BBC3, SYNGR1, ENSG00000258728, AC108025.1, GOLGB1, PPP6R3, ZBTB18, BARD1, FBXO7, MIR638, ING2, TEAD1, ZFP91, CACNA2D4, LINC01962, TBC1D8-AS1, PAX2, RAB29,
PTHLH, SERP2, HTRA1, CPE, CD58, AC112907.3, OGDH, PHIP, STARD4, BBLN, WDR55, RBM38, STX18, SDCCAG8, FGF9, TFAP2C, TRAK2, NDUFC1, TMEM52, ENSG00000235151, YIF1A, STAG1-DT, CIART, BLCAP, H2BC26,
IDI1, HEXIM1, TNKS2-DT, ALDH18A1, ABI2, RPL3, NR2F1, BCL7B, ENSG00000272269, BCL9L, ENSG00000256028, RTN4R, ENSG00000228201, APP-DT, RMC1, GIPC3, AL049597.2, PLEKHO1, ENSG00000159216, UBE2L5, CTCFL, LINC00659, LYSMD4, ENSG00000276991, AL122035.2,
GRTP1, INO80B, ENSG00000277072, ZC3H7B, TIMM8B, TMCC1-DT, AC016027.1, CTTN, BTG1, RILPL1, ZNF639, SLC12A7, ZNF460-AS1, SNIP1, LOC124907890, CFAP36, FKBP3, SNORA50C, SPC24, HOXA9, ZNF256, MRTFB, RAB5IF, RDM1P5, NAGA,
DBT, LOC105369165, RCN3, SLC25A48, PIK3R3, HSPA14, ZNF892, SDHAF3, GATA6-AS1, AL391069.3, PCYT2, ENSG00000268729, TXNDC12, ZNF77, REEP3, AL450267.1, MIR9-3HG, ZFP90, TRMT5, MRAS, FGFR2, AC010997.3, NME1, FO704657.1, SMARCD2,
LINC01819, ENSG00000235371, KCNB2, DPF2, MAP3K10, CCDC136, DNAJC17, CCDC18, RNF168, POC1A, PARD6G-AS1, FABP5, RPL26P20, ENSG00000258107, STX3, ZNF107, ENSG00000274605, ACKR2, TRIDDENT, FAM156A, TERF2, RAC3, INTU, MRPL21, TSPEAR-AS1,
ETNK2, CMTR1, DLG1-AS1, NBPF1, KCNH5, RB1CC1, DOT1L, ENSG00000258101, ANKHD1-EIF4EBP3, DIRAS2, RAB5C, UBAP1L, WDFY1, SYK, PLEKHA4, SEC11A, MRPS27, ZNF511, AC079414.3, GHDC, SSR4P1, NFYB, RPSA, MRPL34, NDNF,
AKR1A1, SMARCAD1, RF02164, PFKFB3-AS1, ATP11A-AS1, EIF3D, LOC105372969, VLDLR, SNHG1, ENSG00000279602, PLXNB1, NPEPPS, ENSG00000253330, EXOSC7, EEF1B2P6, ARHGAP10, PIN1, MPI, FBH1, AL691432.2, RNF13, NDRG3, HOXB2, MBTD1, TMEM161B-DT,
WDR7, PIK3CD, COL6A1, AL359317.1, CCDC144NL, LINC00682, ANKHD1-DT, ENSG00000229204, AP000781.1, ENSG00000233766, SLC17A5, LRRC45, ZNF785, ASB13, EML2-AS1, GREB1L-DT, KCNK13, SAMD4A, AXL, MYO1B, FBXO47, MELTF, R3HDML, KRTAP5-14P, GRK5,
SUB1, GRIN2D, ENSG00000257303, WIPI1, ATXN1L, NFATC1, ATN1, ARPC3, CCNL2, MUCL3, PCK2, EGR2, GRAMD1B, CYB5R4, ACE, ENSG00000279065, THAP12, TRMT44, GGCTP1, RN7SL2, AMIGO3, ENSG00000257319, AMZ1, MIR6068, HOXA10,
MEIOC, CAGE1, ISY1-RAB43, LMTK1, ENSG00000240875, DGUOK-AS1, SAT1-DT, PJVK, LINC02418, MIER3, ZFAND1, CHID1, DTX4, LARP1B, CST3, SNX3, LOC124902453, MAD1L1, AC034102.6, RBMX, AL121672.1, TICRR, LRRC51, NDUFS1, TLK1,
TPP2, CCDC74A, TRA2B, HOMEZ, MOCS2-DT, NUDC, METTL2B, TAF4B, LMX1B, ABCD1, PRMT5, AL118522.1, MRPL57, ZBTB14, FIG4, ENSG00000282996, RNA5SP146, AUNIP, KLHDC4, GPSM2, SLC26A6, EMC10, HSD17B12, QARS1, MYCNOS,
ENSG00000272931, TRAPPC11, OTUD7A, TMTC1, PORCN, ATP5PF, DMXL2, CPLANE2, METTL18, AP3S1, VCL, CATSPERG, ART5, TTC32, VASH2, UNC119, C6orf120, CAMK2N2, AC114956.3, ENSG00000268643, UBE2M, OXA1L-DT, MICOS10-DT, MT-TL2, AKT3,
FHL1, RPL23AP82, AC134772.1, ENSG00000223478, ENSG00000249679, AL732314.6, RPS14, NEK6, ENDOG, PRELID3A, ZNF678, LINC00358, USP40, SLC35A5, CEP15, PLOD1, ENSG00000253133, DNAJC6, ARF3, MAST2, LETM1, ORAI2, RPS4XP20, DKK3, ASCL1,
PLCB2, GLIPR1L2, GPS2, IFT172, PNISR, MLLT6, PIM1, ENSG00000140650, LRTM2, ZNF565, DMAP1, TGFB1I1, PTENP1, PLEKHM3, TRAPPC6B, ENSG00000226803, TRIM39, DDX19B, SLC1A4, ENSG00000223635, SMARCA2, DOCK9, ZNF71, ENSG00000272104, AGBL5,
PKN2, ENSG00000258982, PNPLA7, PFN1, SLFNL1, NOTCH2, ENSG00000283233, TOP3A, SPDYC, AQP5, ZNF507, SYS1-DBNDD2, PPEF1, TRAPPC14, PLCD1, TCP11L1, PSMD12, PRKG1-AS1, CRTC1, LOC124904795, HCFC1R1, ENSG00000259349, RNF146, DIPK1A, XYLT2,
TOMM7, CAPN12, PCNX2, TCAIM, SLC27A2, ITFG2, GFOD2, THBS3, AKAP11, LSG1, PNCK, RBMS3, SV2B, IGF2R, ENSG00000262001, ACTMAP, MIR4672, ANAPC10, ZFYVE19, YWHAH, MEF2C-AS2, AGPAT1, ENSG00000255073, HIF1A-AS3, CYP1A1,
OLIG1, GARS1, TRAM2, IVD, CDC42, PCNX3, FARSB, CABP4, SAMTOR, LINC02569, KANTR, ENSG00000258881, NAV2, CARHSP1, ENSG00000164616, LOC124903852, COA6-AS1, MGMT, NME6, GPC4, AC110285.4, GATAD2B, TSGA10, PLK2, SH3KBP1,
GLS2, MT-TT, SACK1A, MTMR9LP, PDE3B, KIAA0319L, TPRKB, RUMY1, YBX3, MPC1, SLC25A15, RACK1, KIAA0040, ITPK1, TYK2, BAX, DNAJB2, SAT2, SMAD2, GLOD4, HAP1, YAE1-DT, SPRYD7, DHX29, CCT4,
TTPA, CFAP57, CEP112, LOC124900306, ERGIC1, ZC3HC1, ZNF566, UCHL1, SPRED1, ABTB2, GFAP, TCERG1, ENSG00000257489, NSL1, MIR210HG, CA5BP1, MAP3K7CL, ENSG00000270562, FAM169BP, C1orf21-DT, BLMH, RPRML, ENSG00000266149, MTERF3, SLC44A3-AS1,
BLTP1, AGRN, UBE3C, AC068987.2, PM20D2, KRCC1, PHF5A, STIM2, ENSG00000225975, RNU5B-1, ENSG00000215154, NBPF25P, PWWP3A, AC134682.1, CCDC61, AL161729.1, CEP41, ENSG00000248925, CYP1B1, INSM1, CABP2, ITGB3, IFI27L1, NELFA, MIS12,
ENSG00000279423, SPINT2, KIRREL3, UCHL3, DDX18, AC231533.1, COX7B, CCDC150, FBRSL1, RAB11FIP2, MROH6, LINC02688, ENSG00000233225, MOCS2, ZSCAN31, GTF2H4, GOLIM4, AP001160.2, C5orf22, OLFM1, GLB1, METRNL, NTHL1, B4GALNT1, CYP39A1,
UQCRQ, ZNF358, BICDL1, VPS26A, AC009309.1, ENSG00000283332, FKTN-AS1, ENSG00000270761, UBR2, TTC14-DT, ENSG00000224321, ISL1, ARHGEF18, NFYA, AL359397.1, KLF2-DT, SART3, UFD1, C9orf43, G6PC3, TMEM230, PRPS2, CCAR1, AC005523.1, H2AC6,
EMC7, CMTM3, ENSG00000278872, UVSSA, ENSG00000130703, BAG4, EHD4, SLC30A6-DT, ZNF804A, ENSG00000245552, AC104123.1, MOSPD3, INTS6, PORCN-DT, SFRP5, PYROXD2, DDX19A-DT, HROB, N4BP1, HIPK1-AS1, SKIC2, HEY2, DDI2, ZNF224, DCAF6,
STRC, ANXA2R, TROAP, DANT2, PIH1D1, ZFTA, ZNF524, PEG10, CHN1, PREX1, RAP1B, SEC1P, CYRIB, MEIS1, ENSG00000227959, ENSG00000227775, PSME2, NDEL1, YY1AP1, UHRF1, MIR3193, KXD1, GEMIN7, LNPEP, MYO5B,
UBAP1, BCL9, EFEMP2, LINC01550, RAB12, ENSG00000204055, GABARAPL1, ENSG00000240790, APLP2, ABHD17C, ENSG00000261029, CARS2, EHMT1, TRAF2, TNS3, TMED1, SNRPA, RITA1, PRTG, DOC2A, ZNRF3, GPR108, DCK, ZNF596, AJUBA,
ENSG00000230955, NFATC2IP, DENND11, PDZD4, ENSG00000280414, DXO, DUS4L, TPST2, TRAPPC3, PXK, XG, GTF2IRD2B, HCG25, CABLES1, CIROZ, AL354919.2, ENSG00000269961, EPC1, ZNF652, METTL21A, ENSG00000270069, PEX39, TOB1-AS1, SSC4D, MMEL1,
VPS72, MEG3, AC120498.6, KIF1A, AL136982.7, RAB33A, ARHGAP22, PDCD4, ENSG00000224579, SF3A3, IMPA1, ADPGK, ENSG00000248587, AC011815.2, ZNF48, SKP1, SWI5, IRGM, MTMR14, PLAC1, SORCS1, NTN1, CD320, UQCC5, ZNF280B,
ELOVL7, SEC22C, HDAC10, MSL2, PLCL2, ARFRP1, USP53, ZNF711, DSC2, BLOC1S6, CLEC2L, RANBP3, XKR5, FIRRM, H1-10, IST1, AC119427.1, SEC63, ENSG00000272662, LOC105376060, TRIM14, HINT3, MRPL53, DHODH, NUCKS1,
SNRK, LOC100128334, STT3A, EFL1, AC009560.1, SGO2, SGCB, TBC1D12, IQCH-AS1, DIP2C, ENSG00000232903, JARID2-AS1, UBFD1, RREB1, SLC4A1AP, MIR4519, AC127496.3, BLOC1S5, RNU6-921P, SMIM12, HSPB8, CDPF1, BBS9, USP2-AS1, GPD1L,
THTPA, MAST4, PRKAR2B, VPS36, DROSHA, CHD3, AL359182.1, AP000640.1, MIR4710, OPRM1, LOC105375814, ENSG00000240122, FASTKD4, C22orf23, REXO2, ZBTB4, PAQR9-AS1, ENSG00000235663, ZNF225-AS1, PLEKHG2, DDX4, WNT10A, MCUB, MCCD1, GEN1,
CASKIN2, SH3GL2, MIER2, ZNF24, ENSG00000257135, YWHAG, PGP, MED28-DT, SLC19A1, PIK3C2A, ENSG00000164053, ENSG00000267334, HAUS5-DT, ACADVL, LIAS, FOXD3-AS1, CLPB, KCNH3, AC025580.3, LRRN4, HDAC5, MIR1302-3, LYST, SNORA18, MPV17,
WNT4, AC105020.6, RGS14, RBM15, LINC02620, ADA, NRG1, C20orf204, PRICKLE3, RUSF1-DT, TUBA1A, ZNF790, TP53RK, ENSG00000225039, NDUFV2, BLVRA, DNM2, ENSG00000203546, TMEM131, PLCXD1, NRP1, CFAP418-AS1, CREBRF, DNAJC2, CMTM8,
TMEM198, PDE2A, MVB12A, RIC8A, DLL4, GNG12-AS1, ENSG00000246263, LOC107984948, TUBA4A, MYO9A, PPP1R3G, MIR1237, HPS3, LSM11, BCDIN3D-AS1, ENSG00000253379, CACNG6, IL5RA, ENSG00000279259, ENSG00000258384, CLNS1A, PRTFDC1, ORC4, CWC25, ENSG00000245910,
BMP2, ENSG00000124224, CCNC, PLXNB3, ETV6, SPATA20, GCNT1, NCKAP5-AS2, ENSG00000258655, AC104758.4, GUSBP1, TRMT10B, CEROX1, AC114803.1, C19orf48P, AC026688.2, ENSG00000203321, PSMB9, ENSG00000256407, AC000067.1, B9D2, LOC100631243, SIRT1, LRRC52-AS1, TPR,
LOC107984010, DEPDC5, CD101-AS1, MIR5008, KYNU, BMAL2, PRPF4, ENSG00000238123, SLC27A3, COQ4, MRNIP, ZNF22-AS1, ADGRG2, PATL1-DT, AC027644.3, RABGAP1L, MMP2, PEAK1, STIM1-AS1, PTOV1, PRKAR1B, SUSD1, AC009336.2, TRIP13, USP39,
CLN5, AC127496.6, PNRC2, ENSG00000279017, AC117383.1, SMOX, MIR25, ZNF236-DT, CTRL, EIF2A, LDLRAP1, MIR4492, AC078852.2, WDR75, EPC1-AS1, ZYG11A, KCNC1, ACTR10, S1PR1, GFOD1, NUDT1, SNORD12B, RASSF1-AS1, KBTBD4, ENSG00000214289,
MTERF4, PAG1, DNAJA2-DT, TLR6, ERAL1, EBNA1BP2, CCDC90B, C5orf63, BAZ1A-AS1, AC044849.1, AREG, ALKBH7, SEC24B, LINC02609, AC010907.1, TNNT3, AGPAT5, DHCR7-DT, COG5, VIRMA-DT, RPP30, TAF2, RAB5A, NUP107, ZCCHC14,
TMEM171, RBM20, REL, HNRNPA2B1, GAS2, ENSG00000258777, GCNT2, HAS3, ZNF721, CD83, FAM171A2, AFF4, ELF4, WNT11, NOL10, HPSE, ENSG00000225238, ENSG00000273047, CACNB2, BCAS4, ZNF25, TOM1L1, TAF5L, PPP1R42, GNPTG,
ELAVL1, UNKL, PRMT7, ALOX5, SNORA70, ENSG00000257327, DFFA, AC128687.2, LINC02236, NINL, PKD1, ZWILCH, CCDC157, URAHP, GTF2A2, HECTD3, COMMD9, AC009831.3, PHF23, ZNF736, RNVU1-4, ENSG00000225981, UNC50, AADAT, TTC17,
LSM4, SSTR5-AS1, LINC02482, OAF, HM13-AS1, TPT1, LITAF, SNORA51, ENSG00000248993, CLDN6, FYN, SNORD15A, GAS6-DT, PSMD5, TIMCC, UBR7, SMCHD1, CYP2R1, EXOC3, TMCO1, SLC25A21, RNU6-925P, XKR7, MIR4522, BRAP,
ODF2L, EDEM2, ITGB4, SMG8, BAZ1B, PTDSS2, SOX8, ZNF706, MCM10, ENSG00000266933, ENSG00000276805, BRINP3-DT, NUDT18, FAM135B, B2M, WWTR1-AS1, ENSG00000232912, EYA4, ABHD12, RPS21-DT, SNHG5, IER3IP1, ENSG00000237021, F3, BTNL9,
XTBD1, RPS9, METTL25B, LINC00853, ENSG00000249141, AGAP3, RNF214, LEPR, TAMALIN, MIR1538, DNAAF3, ZNF423, TYMP, LOC105372253, TGFBR1, MAP3K12, RNF20, PRPF38B, ENSG00000270607, NT5C1A, ENSG00000280416, MTF2, RPRD2, PAMR1, IL6ST-DT,
M6PR, LOC124906002, PPP2R1A, GTF2A1-AS1, HMGA2, MYRF, PSD2, GDAP1, RMND1, ZNF554, CXADR, AC093702.1, PFKFB4, DCTN6-DT, VMA21, SENP6, ZNF490, AC009509.2, HIPK1, ENSG00000260706, DIP2B, ENSG00000260475, NFASC, PPIL2, COBL,
RRAGC-DT, HCFC2, USH1C, ABHD14B, BIRC6, CDC26, ZNF341, RFX2, AC068580.1, TPBG, SERAC1, TAF7, DCXR, ENSG00000260213, DPCD, CCBE1, PIGB, MADCAM1, ZSWIM3, SERPINB6, CLCN7, CAPNS1, CEMIP, RPS17, EID1,
GSN-AS1, ACVR2A, LRRC37B, MIGA2, AL645608.8, MCTS2, ZNF182, ITGAV, TLX3, IL6ST, ARX, C8orf82, C1RL-AS1, TCHP, FAM161A, ATP5IF1, ENSG00000238287, ZBTB47, SUZ12, ENSG00000227008, AP3D1, AC009831.1, RRP1, SLC35B3, RAPGEF6,
CASTOR3P, CYP4V2, RTN4IP1, SRPK3, BASP1-AS1, ANPEP, ENSG00000257839, PPP1R10, TYSND1, RPL7AP67, LOC124903750, ADCY4, PBX4, ENSG00000258311, CEP63, AC135178.4, THOC3, ZGRF1, MOV10, CHMP2B, AC110285.6, PHF20L1, ENSG00000245059, NCBP1, TRIM13,
ENSG00000100101, AL353593.1, CEP128, HIPK2, PCDH9, ACTG1, LOC124905119, ENSG00000215158, KY, RPS20, SFTA2, CENPX, ENSG00000280331, ELK3, DYRK2, SUPT5H, ACAD9, RERG, ACOX1, SNHG31, ENSG00000256861, VEPH1, SBF1, STOM, YIPF1,
AL117348.1, ITM2C, RNU11, SDC4, TESK2, NEK2-DT, MEX3A, SDC3, ENSG00000270549, ENSG00000259577, RNPS1, HORMAD2-AS1, FER, PSMC4, RLIG1, BHLHE40, RNU6-8, KCNK3, ENSG00000269476, KCNA3, HIGD1A, PMPCB, LRRC8C-DT, DNAJC24, AL139286.2,
LINC03009, PPID, TRAPPC12, WARS2, MT-TA, DAP, EPB41L4B, TNNC2, LINC00662, SEL1L2, ZNF593, LRRC8B, RINL, PSMG2, LINC02371, MPHOSPH10P1, FAM114A1, GPR27, STEAP2-AS1, AC009133.4, GFUS, PPP2R2C, MTF1, PAQR4, SMC5,
EI24, SCRN2, MICA, BLOC1S2, RHPN1, ZNF8-ERVK3-1, TNFRSF19, ENSG00000235656, COPS4, DHX16, ENSG00000280778, COIL, AC004241.4, PRR14L, HSD17B1, THBS1, GSK3A, MTA1-DT, QTGAL, AC026770.1, PSMA6, NOL9, IREB2, GNL1, KDM7A,
TCN2, NOP53, MIR3939, MKKS, TFR2, ENSG00000227953, TUBB, HJV, ENSG00000276087, MIR34B, PRPF3, NR4A1, AL161756.1, MINCR, DDAH1, ENSG00000244300, AC118754.2, NDUFAF2P1, RAB4A, AC009365.4, SPTBN4, KLF4, PSMC3, WIPF2, LOC124904631,
SSBP1, MT-TG, ASXL1, CRACR2A, ENSG00000273189, SETDB2, SEPTIN7-DT, MAN2C1, SLC25A30, ENSG00000238221, S100A11, DICER1-AS1, JAKMIP1-DT, EOLA1, ZNF83, ATP1B3, FAM89B, POPDC1, ST8SIA1, ETFBKMT, C12orf60, KYAT1, ZNF654, UBL4A, DCAF13,
UBQLN1, PAPSS2, SWAP70, AL392046.1, PITPNA, ATF7IP, ADARB2, EEF1D, ENSG00000255513, LINC00665, UQCC4, SELENOT, UBE2E2, INSIG2, RSRC2, ENSG00000252139, TSNARE1, PPIE, SNORD10, ENSG00000282827, TPX2, SLC25A6, RAB6A
